# OGT

Organism: Homo sapiens
Source: Harmonizome dataset Pathway Commons Protein-Protein Interactions
Set type: interacting protein
Association: protein-protein associations from low-throughput or high-throughput protein-protein interaction data
Measurement: association by data aggregation

O-linked N-acetylglucosamine (GlcNAc) transferase. This gene encodes a glycosyltransferase that catalyzes the addition of a single N-acetylglucosamine in O-glycosidic linkage to serine or threonine residues. Since both phosphorylation and glycosylation compete for similar serine or threonine residues, the two processes may compete for sites, or they may alter the substrate specificity of nearby sites by steric or electrostatic effects. The protein contains multiple tetratricopeptide repeats that are required for optimal recognition of substrates. Alternatively spliced transcript variants encoding distinct isoforms have been found for this gene. [provided by RefSeq, Oct 2009] (NCBI Entrez Gene Database, 8473)

Genes (471):
ARHGEF17, VIM, PHF20, MCM3, H1-4, SKA3, USP37, TPM2, SF3B2, KRT16, SEH1L, THAP1, HERC1, UBL4A, PC, SPC24, DDX6, NUF2, UBE2O, HIVEP2, SIN3A, NFATC1, PKM, PPP2R2B, LARS1,
PCCA, RBM7, DNAJA2, IQGAP1, AHCYL2, MYL6, KRT9, TRIM28, ZNF174, NARF, SUN2, MTREX, MRPS27, MSH6, HNRNPL, TENT4A, YBX1, RREB1, MSL3, HIVEP1, H2BC21, RPL21, RBMS1, VIPAS39, TFAP4,
LPCAT1, PPP1CA, TET1, RPL23, CDC25A, HSPA1B, TUBGCP3, RBBP7, UPF1, HNRNPA2B1, AIMP2, FAM120C, ACTB, PPP2CA, CDC42, SF3A1, TAF15, SUGP2, PPIH, KRT81, PRDX1, CDK17, SUDS3, KAT8, RPL12,
CDC42EP1, SIK2, TCF20, SNRNP48, SUMO1, MAGOH, FBXW11, RBM4, PLEC, EPS15, TAB1, LCN2, PRDX4, RPL4, IFIT3, KRT1, NUP88, ALPP, EEF1B2, JUP, MYO10, RPS6, CROCC, ZSCAN12, ANXA2,
TMPO, GPRASP2, NDC80, RBBP4, RFC1, CBX3, RBM25, TCP1, ZC3HAV1, SCN3A, KANSL2, GRIA4, KPNA2, GIPC1, P3H1, ZCCHC8, SGO2, IFIT1, RNPC3, KANSL3, BORA, HNRNPUL1, MCCC1, KANSL1, RRP36,
LAGE3, LAP3, RPL24, PCCB, MCCC2, TET3, SKP1, KPNB1, IPO5, HNRNPA1, HCFC2, EIF4G2, DCD, ZNF106, RPL19, TOM1L1, TMTC2, CAPZB, SETD1A, PTBP2, CCNT1, KRT14, ECH1, TET2, KRT31,
MATR3, SART1, HLTF, SAP25, ADGRV1, HSPA9, C1QBP, RECQL4, CELF2, BBS9, RBBP5, HIRA, VPS33B, RB1CC1, RELA, COPS4, SACS, RPS11, XRCC6, ZNF768, CD40, BEND3, CLPX, PTBP1, PPP2CB,
PMF1, UNC45A, NEDD8, PRSS1, DSN1, HMMR, RPS4X, FYTTD1, HNRNPF, LSM12, HSF1, PRKCSH, PCMT1, SRRM1, TUFM, ELP1, MOCS3, PABPC1, STIP1, ZNF317, MCM5, PCMTD2, HSPA5, SURF2, SACK1H,
TEX15, HSP90AA1, ATXN2L, CHEK1, FOXO4, ACACA, TACC3, CSNK1D, HSPA8, ANKRD17, KDM1B, RALY, CCT8, MAP7, ZMYND11, PUM1, AGFG1, ARIH1, HSPD1, TUBB, YWHAE, PCM1, DDX17, PHF5A, NOL8,
CDKN2A, BACH1, NUP98, APC, AXIN1, BANF1, NUP93, HAT1, PPP1R10, RAE1, CCT5, YES1, PUF60, PRDX3, SMC4, OTUD4, PHF20L1, SERTAD4, ARHGEF2, IQGAP3, SUPT16H, PPP2R1B, PPM1G, TTLL12, KRT78,
DIAPH3, CBX1, WDR4, PRPF3, PRPF40A, PPP4C, SRF, NUP62, MAP2, NRDC, TUBB4B, SIN3B, IQCB1, PDCD7, RPL6, KNL1, MRPL12, KRT2, TRIM33, WDR5, CXXC1, CHD2, SAP130, GSK3B, CCT6A,
ADARB2, ASXL1, KRT79, RPL30, SKA2, WDR33, ALDH18A1, RACK1, GON7, KRT10, R3HCC1, NUP188, PARP12, RBAK, PTBP3, TRIM21, RPLP1, DBNL, HSD17B4, PIMREG, PSD4, PRKDC, HNRNPU, SMURF1, PSME3,
GMNN, KMT2E, ASH2L, RPS14, EEF1A1, CUL1, CELF1, PDCD4, ZMAT5, WDR82, CCT3, RAN, CDC34, MYBBP1A, BCKDK, PRPF8, FRG1, HDAC1, HSF2, ZRANB1, DSP, CCT4, IPO4, SMARCA4, S100A7,
CTNNA1, RPS27L, DPY30, TMEM33, MCRS1, HPX, SPTBN1, FOXK1, EDEM3, STOM, CAPZA1, SERPINB4, SERBP1, PPME1, PML, BAG2, TUBGCP2, INO80B, RPS8, RPL17, THAP11, CSNK2A1, CSNK1A1, RPLP2, CDC14A,
ALB, DDX21, ACACB, ANKHD1, FIBP, FAM110B, CAMSAP2, HNRNPK, SMARCC2, PPP2R1A, TUBA1B, CCDC77, KEAP1, MKI67, BRMS1, SP1, CLASP2, USP47, WRAP73, TRAK1, CHD8, IRS4, SAP30, RPL7A, S100A9,
MSL2, GANAB, CAMSAP3, XRCC5, CSNK1E, CDC25B, RANGAP1, RSBN1, SUMO2, DYNLL2, TRAK2, BTRC, CDK4, DDX3X, ZNF687, EPS15L1, CTU1, XPC, MYH2, TARDBP, CCT2, RPL14, XIRP1, KRT85, KRT33B,
DHX30, ALAD, YWHAG, SNAP91, NUP62CL, RPLP0, ZNF462, LRCH4, PPP1CB, UBC, KRT5, FLII, H4C6, S100A8, ELAVL1, SKA1, XPO1, RPRD1B, LRRFIP2, SETX, JUN, YWHAH, NUDC, CENPV, SF3B1,
MAPT, HDAC5, ENKD1, HDAC2, CDK2, NUFIP2, GTF2B, HNRNPH1, GPN1, LPP, ZNF592, GRPEL1, NUP214, RBM14, URM1, ACTR2, PRKACA, BAP1, KRT6B, HCFC1, TF, ZNF362, OGA, ASXL2, SACK1D,
ANAPC7, CTNNB1, KRT32, HSPB1, DAZAP1, CDCA4, ARID5B, POLR2B, FOXK2, ERI2, YWHAQ, KIFC3, CCT7, MSL1, KLHL40, HSPBP1, POLR2C, THAP3, NSUN2, WWOX, CALM1

Link: http://www.ncbi.nlm.nih.gov/gene/8473
